# MINAPRINE

Organism: Homo sapiens
Source: Harmonizome dataset DGIdb Drug Targets 2026
Set type: drug
Association: protein-drug associations by data aggregation and curation
Measurement: association by data aggregation

Genes (9):
- HTR2B (5-hydroxytryptamine receptor 2B)
- MAOA (monoamine oxidase A)
- HTR2C (5-hydroxytryptamine receptor 2C)
- SLC6A4 (solute carrier family 6 member 4)
- DRD1 (dopamine receptor D1)
- ACHE (acetylcholinesterase (Yt blood group))
- HTR2A (5-hydroxytryptamine receptor 2A)
- DRD2 (dopamine receptor D2)
- CHRM1 (cholinergic receptor muscarinic 1)

Link: https://dgidb.org/results?searchType=drug&searchTerms=MINAPRINE
